cardiac muscle tissue growth
Mus musculus, Gene Ontology annotations

The increase in size or mass of a cardiac muscle, where the increase in size or mass has the specific outcome of the progression of the organism over time from one condition to another.

Identifier: GO:0055017
Synonyms: heart muscle growth
Parent terms: is a developmental growth; part of cardiac muscle tissue development; part of heart growth
Child terms with annotated genes: cardiac muscle tissue growth involved in heart morphogenesis (2); physiological cardiac muscle hypertrophy (16); cardiac muscle cell proliferation (20)
Aspect: biological process
Evidence codes: IGI genetic interaction

Genes annotated directly (2):
- Ccm2l (cerebral cavernous malformation 2-like): acts upstream of or within, IGI with Heg1 PMID:22898778
- Heg1 (heart development protein with EGF-like domains 1): acts upstream of or within, IGI with Ccm2l PMID:22898778

Further genes annotated to more specific terms (38):
Abl1, Adra1a, Adra1b, Agt, Agtr2, Akap13, Ang2, Arid2, Bmp10, Camk2d, Ctnnb1, Dipk2a, Fes, Fgf1, Fgf2, Foxc1, Foxc2, Gata4, Gsk3b, Map2k4, Meis1, Myocd, Nkx2-5, Notch1, Nppa,
Pdlim5, Prkar1a, Prkg1, Rxra, Rxrb, S1pr1, Sirt6, Ski, Smad1, Sorbs2, Tenm4, Tgfb2, Tgfbr3
